manners
Homo sapiens, Harmonizome dataset GeneRIF Biological Term Annotations

Set type: biological term
Association: gene-biological term associations from literature-supported statements describing functions of genes
Measurement: association by literature curation

Genes (46):
- AGER (advanced glycosylation end-product specific receptor)
- AGTR2 (angiotensin II receptor type 2)
- ALK (ALK receptor tyrosine kinase)
- ATP6AP2 (ATPase H+ transporting accessory protein 2)
- CAMP (cathelicidin antimicrobial peptide)
- CCL5 (C-C motif chemokine ligand 5)
- CCND1 (cyclin D1)
- CDKN1A (cyclin dependent kinase inhibitor 1A)
- CDKN2A (cyclin dependent kinase inhibitor 2A)
- CRH (corticotropin releasing hormone)
- CXCL10 (C-X-C motif chemokine ligand 10)
- CXCL8 (C-X-C motif chemokine ligand 8)
- DVL2 (dishevelled segment polarity protein 2)
- E2F1 (E2F transcription factor 1)
- EGFR (epidermal growth factor receptor)
- ERBB3 (erb-b2 receptor tyrosine kinase 3)
- ESR1 (estrogen receptor 1)
- ESR2 (estrogen receptor 2)
- GRB2 (growth factor receptor bound protein 2)
- HIF1A (hypoxia inducible factor 1 subunit alpha)
- IGFBP1 (insulin like growth factor binding protein 1)
- IL32 (interleukin 32)
- ISG15 (ISG15 ubiquitin like modifier)
- KRAS (KRas proto-oncogene, GTPase)
- MAPK8 (mitogen-activated protein kinase 8)
- MDM2 (MDM2 proto-oncogene)
- MYO6 (myosin VI)
- PGR (progesterone receptor)
- PLAUR (plasminogen activator, urokinase receptor)
- PLK1 (polo like kinase 1)
- PRKCB (protein kinase C beta)
- PRL (prolactin)
- RBCK1 (RANBP2-type and C3HC4-type zinc finger containing 1)
- REN (renin)
- RPS6KA3 (ribosomal protein S6 kinase A3)
- SEMA3G (semaphorin 3G)
- SIM1 (SIM bHLH transcription factor 1)
- SLC17A4 (solute carrier family 17 member 4)
- SLC31A1 (solute carrier family 31 member 1)
- SMAD4 (SMAD family member 4)
- SPHK1 (sphingosine kinase 1)
- TGFB1 (transforming growth factor beta 1)
- TP53 (tumor protein p53)
- TSPY1 (testis specific protein Y-linked 1)
- TSPYL2 (TSPY like 2)
- UGT1A (UDP glucuronosyltransferase family 1 member A complex locus)
